leukotriene A4 metabolic process
Homo sapiens, Gene Ontology annotations

The chemical reactions and pathways involving leukotriene A4.

Identifier: GO:1901751
Synonyms: leukotriene A4 metabolism
Parent terms: is a long-chain fatty acid metabolic process; is a leukotriene metabolic process; is a epoxide metabolic process; is a fatty acid derivative metabolic process
Child terms with annotated genes: leukotriene A4 biosynthetic process (1)
Aspect: biological process
Evidence codes: IDA direct assay

Genes annotated directly (1):
- ALOX12 (arachidonate 12-lipoxygenase, 12S type): involved in, IDA PMID:8250832

Shown not to apply (1):
- ALOX12 : involved in, IDA PMID:1851637

Further genes annotated to more specific terms (1):
- ALOX5 (arachidonate 5-lipoxygenase)
